# Cold-induced sweating syndrome ORPHA:157820

Organism: Homo sapiens
Source: Enrichr library Orphanet Augmented 2021
Set type: genes associated with a disease
Resource: http://www.orphadata.org/

Genes (103):
AJUBA, ANKRD1, APCDD1L, ARL4D, ARSI, ARSJ, BDNF, BMP1, BOD1, C8orf58, CALU, CBARP, CCN1, CHST3, CLCF1, COL7A1, CRABP2, CRLF1, CYTH3, DBN1, DCBLD2, DKK1, DOLK, DUSP14, EMC1,
EXT2, FGD1, FIBCD1, FJX1, FKBP14, FOSL1, FOXC2, FOXD1, FRMD6, FSCN1, FSTL3, FZD7, GARS1, GFPT2, GLIS2, GPC1, GPR176, GPR3, GPSM1, GPX8, HOMER3, IFNWP19, IGFBP6, IL11, ITGB1,
KLC2, KLHL7, LARP6, LOXL2, LRRC42, MATN3, MSANTD3, NAB2, NAT14, NCS1, NGF, P3H3, P3H4, PHLDA1, PLXNA1, POFUT2, POPDC3, PRRX2, PSMD2, RGS20, RHBDF1, RPSAP52, S100A3, SERPINE1, SERPINH1,
SH2D5, SHC1, SIX4, SLC12A4, SLC35B2, SLC39A13, SNAI1, SYDE1, TENT5B, TLCD3A, TMEM237, TNFRSF12A, TPBG, TPD52L2, TRNP1, TSLIG3A, TUBB3, TUBB6, TULP3, TXNRD1, UBFD1, UBTD1, UCN2, ULBP2, ULBP3,
VASN, VAT1, YKT6
